# increased cellular OMP level

Organism: Schizosaccharomyces pombe
Source: PomBase single-locus phenotype annotations

A cell phenotype observed in the vegetative growth phase of the life cycle in which the amount of orotidine 5'-phosphate (orotidine monophosphate; OMP) measured in a cell is higher than normal.

Genes whose perturbation gives this phenotype (1):
- ura4 (orotidine 5'-phosphate decarboxylase Ura4): ura4delta (deletion, Substance quantification) PMID:23555823

Identifier: FYPO:0002867
Synonyms: increased cellular OMP level during vegetative growth; increased cellular orotidine 5'-(dihydrogen phosphate) level; increased cellular orotidine monophosphate level
Parent terms: is a increased level of substance in cell during vegetative growth
